Gene group: Large tumor suppressor kinase family (LATS)
Species: Homo sapiens
Database: HGNC gene groups
Description: LATS1 and LATS2 are serine/threonine kinases of the AGC subfamily, most closely related to the serine/threonine kinase 38 family (also known as nuclear Dbf2-related kinases or NDRs). The LATS family have emerged as central regulators of cell fate, by modulating the functions of numerous oncogenic or tumor suppressive effectors, including the canonical Hippo effectors YAP1/WWTR1 (YAP/TAZ), the Aurora mitotic kinase family, estrogen signaling and the tumor suppressive transcription factor p53. References: PMID:28644436.
Identifier: HGNC group 3492
Parent terms: subgroup of STK38/LATS kinase family

Members (2):
- LATS1 (large tumor suppressor kinase 1)
- LATS2 (large tumor suppressor kinase 2)
